Gene list: mesenchymal cell migration
Species: Homo sapiens
Database: Harmonizome dataset GO Biological Process Annotations 2025
Link: http://amigo.geneontology.org/amigo/term/GO:0090497
Set type: biological process
Association: gene-biological process associations from curated gene annotations
Measurement: association by literature curation

Genes (32):
- CORO1C (coronin 1C)
- ERBB4 (erb-b2 receptor tyrosine kinase 4)
- GDNF (glial cell derived neurotrophic factor)
- HTR2B (5-hydroxytryptamine receptor 2B)
- NRP1 (neuropilin 1)
- NRTN (neurturin)
- PHACTR4 (phosphatase and actin regulator 4)
- RADIL (Rap associating with DIL domain)
- SEMA3A (semaphorin 3A)
- SEMA3B (semaphorin 3B)
- SEMA3C (semaphorin 3C)
- SEMA3D (semaphorin 3D)
- SEMA3E (semaphorin 3E)
- SEMA3F (semaphorin 3F)
- SEMA3G (semaphorin 3G)
- SEMA4A (semaphorin 4A)
- SEMA4B (semaphorin 4B)
- SEMA4C (semaphorin 4C)
- SEMA4D (semaphorin 4D)
- SEMA4F (ssemaphorin 4F)
- SEMA4G (semaphorin 4G)
- SEMA5A (semaphorin 5A)
- SEMA5B (semaphorin 5B)
- SEMA6A (semaphorin 6A)
- SEMA6B (semaphorin 6B)
- SEMA6C (semaphorin 6C)
- SEMA6D (semaphorin 6D)
- SEMA7A (semaphorin 7A (JohnMiltonHagen blood group))
- SHH (sonic hedgehog signaling molecule)
- SOX10 (SRY-box transcription factor 10)
- SOX8 (SRY-box transcription factor 8)
- TBX1 (T-box transcription factor 1)
